# TG(22:2(13Z,16Z)/16:0/20:5(5Z,8Z,11Z,14Z,17Z))

Organism: Homo sapiens
Source: Harmonizome dataset HMDB Metabolites of Enzymes
Set type: metabolite
Association: protein-metabolite associations by manual literature curation
Measurement: association by literature curation

Genes (34):
- APOA1 (apolipoprotein A1)
- APOA4 (apolipoprotein A4)
- APOA5 (apolipoprotein A5)
- APOB (apolipoprotein B)
- APOC3 (apolipoprotein C3)
- APOE (apolipoprotein E)
- CD36 (CD36 molecule (CD36 blood group))
- CEL (carboxyl ester lipase)
- CES1 (carboxylesterase 1)
- CETP (cholesteryl ester transfer protein)
- CPT1A (carnitine palmitoyltransferase 1A)
- CPT1B (carnitine palmitoyltransferase 1B)
- CPT2 (carnitine palmitoyltransferase 2)
- DGAT1 (diacylglycerol O-acyltransferase 1)
- DGAT2 (diacylglycerol O-acyltransferase 2)
- LIPA (lipase A, lysosomal acid type)
- LIPC (lipase C, hepatic type)
- LIPE (lipase E, hormone sensitive type)
- LIPF (lipase F, gastric type)
- LIPG (lipase G, endothelial type)
- LPL (lipoprotein lipase)
- MGLL (monoglyceride lipase)
- MOGAT1 (monoacylglycerol O-acyltransferase 1)
- MOGAT2 (monoacylglycerol O-acyltransferase 2)
- MOGAT3 (monoacylglycerol O-acyltransferase 3)
- MTTP (microsomal triglyceride transfer protein)
- P4HB (prolyl 4-hydroxylase subunit beta)
- PLB1 (phospholipase B1)
- PNLIP (pancreatic lipase)
- PNLIPRP1 (pancreatic lipase related protein 1)
- PNLIPRP2 (pancreatic lipase related protein 2 (gene/pseudogene))
- PNPLA3 (patatin like domain 3, 1-acylglycerol-3-phosphate O-acyltransferase)
- PNPLA4 (patatin like domain 4, phospholipase and triacylglycerol lipase)
- SLC27A1 (solute carrier family 27 member 1)

Link: http://www.hmdb.ca/metabolites/HMDB54367
